phosphatidylinositol 3-kinase signaling (GO:0014065)
Danio rerio, FishEnrichr library GO Biological Process 2018

Set type: genes annotated to a Gene Ontology biological process

Genes (14):
mtmr8, pik3r5, nitr9, si:rp71-17i16, zgc:158659, pik3cg, pik3cb, pik3c2a, pik3c2b, pik3ca, pik3c2g, tyrobp, pik3r6b, pik3cd
